Organism: Danio rerio
Source: Alliance of Genome Resources disease annotations
Evidence codes: IEA electronic annotation

Associated genes (4):
- orai1a (ORAI calcium release-activated calcium modulator 1a): implicated via orthology, IEA based on Orai1 (Mmu)
- orai1b (ORAI calcium release-activated calcium modulator 1b): implicated via orthology, IEA based on Orai1 (Mmu)
- stim1a (stromal interaction molecule 1a): implicated via orthology, IEA based on STIM1 (Hsa), Stim1 (Mmu)
- stim1b (stromal interaction molecule 1b): implicated via orthology, IEA based on STIM1 (Hsa), Stim1 (Mmu)

Disease: Stormorken syndrome
A blood platelet disease characterized by thrombocytopathy, thrombocytopenia, mild anemia, asplenia, tubular aggregate myopathy, miosis, headache, and ichthyosis. It has material basis in heterozygous mutation in the STM1 gene on chromosome 11p15. It has an autosomal dominant inheritance pattern.
Identifier: DOID:0060354
Synonyms: thrombocytopathy, asplenia, and miosis
Parent terms: is a autosomal dominant disease; is a ichthyosis; is a blood platelet disease; is a syndrome; is a dyslexia; is a migraine; is a Miosis
